Set: apolipoproteins e
Species: Homo sapiens
Database: Harmonizome dataset GAD Gene-Disease Associations
Description: disease cluster belonging to disease group metabolic (Genetic Association Database)
Set type: disease
Association: gene-disease associations curated from genetic association studies
Measurement: genetic association by data aggregation from genome-wide association and other genetic association studies

Genes (8):
- AFF3 (ALF transcription elongation factor 3)
- BORA (BORA aurora kinase A activator)
- MTUS1 (microtubule associated scaffold protein 1)
- NKAIN2 (sodium/potassium transporting ATPase interacting 2)
- PDE4B (phosphodiesterase 4B)
- SGCZ (sarcoglycan zeta)
- SHC4 (SHC adaptor protein 4)
- TENM1 (teneurin transmembrane protein 1)
